Disease: distal arthrogryposis type 3
Species: Homo sapiens
Database: Rat Genome Database disease ontology annotations
Description: A distal arthrogryposis characterized by distal arthrogryposis with short stature and cleft palate that has material basis in heterozygous mutation in the PIEZO2 gene on chromosome 18p11.22-p11.21.
Identifier: DOID:0111607
Synonyms: camptodactyly, cleft palate, and clubfoot; camptodactyly-cleft palate-clubfoot syndrome; DA3; distal arthrogryposis multiplex congenita, type 2a; distal arthrogryposis multiplex congenita, type IIa; Gordon syndrome
Parent terms: is a distal arthrogryposis; is a autosomal dominant disease; is a clubfoot; is a cleft palate; is a Congenital Hand Deformities
Evidence codes: IAGP association of genotype and phenotype

Genes annotated directly (1):
- PIEZO2 (piezo type mechanosensitive ion channel component 2): IAGP from ClinVar; IAGP from OMIM; IAGP from ClinVar PMID:24726473; 1 more
